regulation of keratinocyte proliferation
Danio rerio, Gene Ontology annotations

Any process that modulates the rate, frequency or extent of keratinocyte proliferation. Keratinocyte proliferation is the multiplication or reproduction of keratinocytes, resulting in the expansion of a cell population.

Identifier: GO:0010837
Parent terms: is a regulation of epithelial cell proliferation
Regulates: regulates keratinocyte proliferation
Child terms with annotated genes: positive regulation of keratinocyte proliferation (1)
Aspect: biological process
Evidence codes: IEA electronic annotation

Genes annotated directly (1):
- ovol1a (ovo-like zinc finger 1a): involved in, IEA

Further genes annotated to more specific terms (1):
- extl3 (exostosin like glycosyltransferase 3)
